microRNA set: EGFR downregulation
Species: Homo sapiens
Database: miEAA, miRPathDB Reactome mature

microRNAs (14):
- hsa-miR-6716-5p
- hsa-miR-653-5p
- hsa-miR-576-5p
- hsa-miR-133b
- hsa-miR-301b-3p
- hsa-miR-324-3p
- hsa-miR-4295
- hsa-miR-376c-3p
- hsa-miR-2054
- hsa-miR-3666
- hsa-miR-200a-3p
- hsa-miR-454-3p
- hsa-miR-130a-3p
- hsa-miR-301a-3p
